GO term: toxin transmembrane transporter activity
Species: Macaca mulatta
Database: Gene Ontology annotations
Description: Enables the transfer of a toxin from one side of a membrane to the other. A toxin is a poisonous compound (typically a protein) that is produced by cells or organisms and that can cause disease when introduced into the body or tissues of an organism.
Identifier: GO:0019534
Parent terms: is a transmembrane transporter activity
Aspect: molecular function
Evidence codes: IBA biological aspect of ancestor; IEA electronic annotation

Genes annotated directly (1):
- SLC17A3 (solute carrier family 17 member 3): enables, IBA; IEA

Genes annotated directly: enables, IEA (5):
ABCC2 ABCG1 LRP6 SLC22A2 SLC7A8
